Organism: Homo sapiens
Source: Harmonizome dataset DisGeNET Gene-Phenotype Associations
Set type: phenotype
Association: gene-phenotype associations curated from genetic association studies
Measurement: genetic association by data aggregation from genome-wide association and other genetic association studies

Genes (24):
RAD51C, FANCD2, FANCL, FANCB, TCTN3, BRCA2, XRCC2, MAD2L2, FANCF, PALB2, RFWD3, RAD51, FANCI, BRCA1, GDF6, SLX4, FANCM, BRIP1, FANCG, UBE2T, FANCE, ERCC4, FANCC, FANCA

Gene set: Absent Testes
absence of the male reproductive glands containing the germ cells (Mammalian Phenotype Ontology, MP_0006415)
Link: https://www.disgenet.org/browser/0/1/0/C0342526
